# Osteosarcoma

Organism: Homo sapiens
Source: Harmonizome dataset CTD Gene-Disease Associations
Set type: disease
Association: gene-disease associations by manual literature curation
Measurement: association by literature curation

A sarcoma originating in bone-forming cells, affecting the ends of long bones. It is the most common and most malignant of sarcomas of the bones, and occurs chiefly among 10- to 25-year-old youths. (From Stedman, 25th ed). A malignant mesenchymal tumor arising from the bone.|A usually aggressive malignant bone-forming mesenchymal tumor, predominantly affecting adolescents and young adults. It usually involves bones and less frequently extraosseous sites. It often involves the long bones (particularly distal femur, proximal tibia, and proximal humerus). Pain with or without a palpable mass is the most frequent clinical symptom. It may spread to other anatomic sites, particularly the lungs. (Experimental Factor Ontology, EFO_0000637)

Genes (554):
DHFR, ZW10, GRM4, EIF2S1, MIR302B, MIR130B, TAF15, MET, LOX, MIR93, EGFR, RGS1, EZH2, JUN, MIR106B, BCOR, CHEK2, TP53, MST1R, RB1, CYP3A4, GSTP1, CCNB3, BMI1, PHLDA2,
FOLR1, TOPORS, TNFRSF11A, NR1I2, RFC1, BCL2, MCL1, ABCC1, CASP8, BAX, CASP9, ABCB1, SOD2, FAS, CASP3, BIRC3, TYMP, PARP1, FASLG, RELA, CASP7, CDKN1A, MAPK1, IL6, ABCC2,
BAK1, IL1B, ERBB2, MDM2, BIRC5, CDKN1B, BBC3, CDK2, MAPK3, AKT1, TNF, MYC, BCL2L1, GSK3B, XIAP, ABCG2, TNFRSF10B, PRKCD, BID, TYMS, CYCS, BIRC2, CYP3A5, CFLAR, TOP2A,
GPX3, CAT, STAT1, TNFSF9, SGK1, F3, VEGFA, DDIT3, SP1, ATP7A, DPYD, GADD45A, TAP1, MAPK9, EGF, MAPK8, VCAM1, CCNA2, NQO1, GSTM1, MAPK14, PCNA, GCLC, PTGS2, STAT3,
BUB3, CDK1, GDF15, H2AX, RRM2B, BAD, CTNNB1, BRCA1, SLC22A5, TIMP1, CEBPB, DFFA, HMGA2, MGMT, IL23A, TNFSF10, MMP9, PMAIP1, LHB, IFNG, CCNE1, ATF5, NFKBIA, CASP1, ABCC4,
NFKB1, XAF1, HIF1A, CYLD, PRC1, CASP2, SFN, CXCL8, BNIP3, TNFAIP3, PRKDC, CASP6, IL2, EPO, EDN1, FANCG, THBS1, CCND1, ICAM1, LGALS8, TFAP2A, MMP1, SKP2, G6PD, IER3,
BCL2A1, RRM2, DUSP2, TXNIP, SESN2, PSPC1, RBM17, TOP2B, KAT2B, ZNF552, EMP3, HRAS, EDNRB, TP73, HSPA1B, MMP2, BIRC7, IKBKB, TNFRSF10A, HMOX1, XRCC3, HSPA5, CHEK1, TGFB1, CCNB1,
BECN1, ATM, ATF2, CDC6, NOS2, FOS, POLA1, NRP1, ERCC2, TMEM267, SQSTM1, CCL2, AIFM1, PSAP, PTPN11, MIR21, EGR1, XRCC5, RPL6, MT2A, HSPD1, BIK, UROD, PRNP, IL15,
CYP2C9, GPX1, MPO, HSPA9, PPP3CA, FSHB, NFE2L2, MAP2K1, CDC25C, MACF1, CDKN2A, NKAIN1, ABCC3, JAK2, NOS3, STIP1, FTH1, BCL2L11, VIM, PPM1A, BSCL2, MAP3K1, PLA2G2A, IRS1, BCR,
CAPN2, AKT2, ABCC5, IGFBP4, TMPO, DKK1, ODC1, RUNX3, BIN1, SAT1, EIF4EBP1, SOCS3, RAP1A, E2F3, PDS5B, ERBB4, DBF4, CDH1, GSTA1, BRCA2, SPATA18, CYP1A1, DBN1, TPI1, BTG2,
ARL6IP5, CHI3L1, KCMF1, ATF4, CCNG2, ID2, NBN, RAD23B, TP53INP1, CD14, OSBPL10, SOD1, DDIT4, DST, SERPINE1, EPOR, UCP2, TIMP2, PDE4B, BCL2L2, IL10, TXNRD1, FOSL1, RPS6KB1, EPHX1,
CXCL12, IGFBP7, IL27RA, ITPR1, CSF2, ATF3, UBE2C, PLAU, POLR1H, AURKA, EIF2AK3, CDH2, PROCR, SRM, PHLDA1, FAM219A, ECPAS, RNF34, TRAF1, DNAJB1, IGF1, NRG1, MMP14, MTR, RAF1,
CASP4, NCKAP1, ANGPT1, CTH, S100P, CCL5, POSTN, ATR, GEM, MAPKAPK2, UCHL5, EIF1AX, CYP2C8, ZNF32, TFPI2, MAP2K4, DUSP10, CA9, GAMT, EGR2, AXL, NFAT5, SERPINE2, RELN, MAP2K3,
TNNI3, SPARC, ALB, RGL1, CYP1A2, BBS4, TBL1X, RPS6, XPA, AKR1B10, HBEGF, AHCYL1, MR1, SPP1, CALR, SHC1, FGF1, STK4, FHL1, ATP2B1, REL, STK17A, CIDEB, KDM4B, PLA2G4A,
LDHA, PTEN, ITGAV, STMN1, GSR, RAD51, CCAR1, TLR4, RASSF1, DUSP4, SDC1, NPPA, CLU, PCYT1A, ID3, CLDN4, FGF2, PROM1, RAC1, SLC29A1, CHUK, NR3C1, CD70, MFN1, KPNA2,
ISG15, KITLG, SETD1B, FGF7, SNAI1, MAP2K2, CDC27, SESN1, ALDH1A1, CHAC1, NFKB2, HMMR, TCF4, DNMT1, CCN4, PCCA, SRXN1, COL1A1, EIF2A, CCNB2, CCND3, MLLT11, MAPK7, WEE1, DYNC1H1,
NME1, SLC19A1, LMNB1, CDK4, GPR137B, CSTA, ANKRD10, IL1RN, EMP1, HSPB1, TOP1, SPHK1, SHANK2, C21orf91, TAT, POR, ERBB3, AREG, ABL1, SLC20A1, CDC25A, NUPR1, SLC67A1, FUBP1, SPTLC2,
PRR3, TAFA5, COL4A1, CCND2, AKR1B1, TFF1, E2F1, NUSAP1, GRN, PCOLCE, TRIB2, SULF1, DKK3, RSRP1, PDCD5, CAMK2A, MCM4, VDAC1, MMP12, PMP22, CD1D, UPK3A, CDKN2C, BAG3, PDCD4,
MAP2K6, PLPP1, IL1A, DPYSL4, GBP1, NFATC3, LRRFIP1, ABHD2, UBE2L6, NFE2L1, UGT1A6, ALDH3A1, HSD17B4, GCLM, PERP, HDAC4, TCF7L2, TRAP1, CD44, BUB1B, NUDT15, EDA2R, DDX23, AAMDC, COL7A1,
FSCN1, FN1, MMP3, VLDLR, SERPINB2, CTSD, DHRS2, FANCI, UNG, CDKN3, PLK1, ATP1A1, GHR, GSK3A, HSP90AA1, CASP10, COL1A2, SLC25A28, MAP3K7, MKNK2, GLIPR1, DIABLO, UGT1A1, ARHGDIB, APLP2,
CP, SMAD2, ENPP2, GOLGA8A, RFC5, CREM, COL4A4, DENND4A, KLF4, IBTK, AGT, ERCC1, TSC22D3, SRGN, TRIM2, RBPMS, GSTA4, HNRNPH1, PPM1D, FAM171A1, ZBTB24, TICAM2, HELQ, RBM34, PLCXD1,
CHML, PTRH2, CCDC28B, CEBPA, PSMD12, BDH1, MCM6, IGFBP3, PIGA, RAMP1, GFRA1, LY6E, BAMBI, ATP6V1A, IL4, WRN, CCDC82, EPB41L2, SIRT1, HSPE1, MAP1LC3B, GOT1, ZFP36L2, CYP19A1, LDLR,
AURKB, PPIF, IER5, IFITM1

Link: http://ctdbase.org/detail.go?type=disease&acc=MESH:D012516
